# FLNB

Organism: Homo sapiens
Source: miEAA, NPInter mature

microRNAs (18):
- hsa-miR-4328
- hsa-miR-3184-5p
- hsa-miR-639
- hsa-miR-4327
- hsa-miR-214-3p
- hsa-miR-500a-3p
- hsa-miR-510-5p
- hsa-miR-4313
- hsa-miR-515-3p
- hsa-miR-29b-1-5p
- hsa-miR-4312
- hsa-miR-575
- hsa-miR-3201
- hsa-miR-4297
- hsa-miR-423-3p
- hsa-miR-29b-2-5p
- hsa-miR-100-3p
- hsa-miR-519e-3p
